Organism: Homo sapiens
Source: Human Reference Atlas ASCT+B tables
Organ: lung

Gene markers (8):
NKG7, KLRD1, CORO1A, TBX21, EOMES, CD53, PTPRC, NCR1

Protein markers (2):
NCAM1, PTPRC

Cell type: natural killer cell, lung
Located in: immune system of respiratory tract
